GO term: iron ion transmembrane transporter activity
Species: Candida parapsilosis CDC317
Database: Gene Ontology annotations
Description: Enables the transfer of iron (Fe) ions from one side of a membrane to the other.
Identifier: GO:0005381
Synonyms: iron cation channel activity; iron channel activity; iron transporter activity; transmembrane iron ion permease activity; transmembrane iron permease activity
Parent terms: is a transition metal ion transmembrane transporter activity
Child terms with annotated genes: ferrous iron transmembrane transporter activity (1)
Aspect: molecular function
Evidence codes: IEA electronic annotation

Genes annotated directly (3):
- FTH2 (Fth2p): enables, IEA
- CPAR2_805630 (FTR1 family protein): enables, IEA
- FTH1 (Fth1p): enables, IEA

Further genes annotated to more specific terms (1):
FTR1
